Transcription factor: CREB3 (cAMP responsive element binding protein 3)
Species: Homo sapiens
Database: TransmiR v3, ChIP-seq

Level 1: binding at a predicted promoter (13):
hsa-mir-12136 hsa-mir-153-1 hsa-mir-2467 hsa-mir-340 hsa-mir-3978 hsa-mir-4440 hsa-mir-4441 hsa-mir-4773-2 hsa-mir-4793 hsa-mir-570 hsa-mir-626 hsa-mir-652 hsa-mir-7-3

Level 2: binding at a promoter supported by high-throughput data (5):
hsa-mir-1236, hsa-mir-1253, hsa-mir-3162, hsa-mir-4485, hsa-mir-6846
